# DOPAMINE

Organism: Homo sapiens
Source: DGIdb

Targets (26):
- HIF1A (hypoxia inducible factor 1 subunit alpha): DTC
- ADRA1A (adrenoceptor alpha 1A): PharmGKB
- ADRA2B (adrenoceptor alpha 2B): PharmGKB
- ADRB1 (adrenoceptor beta 1): agonist; ChEMBL, PharmGKB
- ADRA2A (adrenoceptor alpha 2A): DTC, PharmGKB
- MPHOSPH8 (M-phase phosphoprotein 8): DTC
- EHMT2 (euchromatic histone lysine methyltransferase 2): DTC
- KDM4E (lysine demethylase 4E): DTC
- HSD17B10 (hydroxysteroid 17-beta dehydrogenase 10): DTC
- ADRA2C (adrenoceptor alpha 2C): PharmGKB
- TP53 (tumor protein p53): DTC
- CBX1 (chromobox 1): DTC
- KDM4A (lysine demethylase 4A): DTC
- ADRA1B (adrenoceptor alpha 1B): PharmGKB
- APEX1 (apurinic/apyrimidinic endodeoxyribonuclease 1): DTC
- DRD4 (dopamine receptor D4): agonist; GuideToPharmacology
- DRD5 (dopamine receptor D5): agonist; GuideToPharmacology
- RECQL (RecQ like helicase): DTC
- FEN1 (flap structure-specific endonuclease 1): DTC
- DRD3 (dopamine receptor D3): agonist; DTC, GuideToPharmacology
- ADRA1D (adrenoceptor alpha 1D): PharmGKB
- GAA (alpha glucosidase): DTC
- NFE2L2 (NFE2 like bZIP transcription factor 2): DTC
- DRD2 (dopamine receptor D2): agonist; GuideToPharmacology, TTD
- GFER (growth factor, augmenter of liver regeneration): DTC
- DRD1 (dopamine receptor D1): agonist; DTC, GuideToPharmacology
